# DNAJC27

Organism: Homo sapiens
Source: miEAA, miRTarBase mature

microRNAs (19):
hsa-miR-421, hsa-miR-17-5p, hsa-miR-93-5p, hsa-miR-32-5p, hsa-miR-20b-5p, hsa-miR-186-5p, hsa-miR-519d-3p, hsa-miR-4650-5p, hsa-miR-128-3p, hsa-miR-92b-3p, hsa-miR-4448, hsa-miR-27a-3p, hsa-miR-506-5p, hsa-miR-7-5p, hsa-miR-10b-3p, hsa-miR-1972, hsa-miR-106b-5p, hsa-miR-92a-3p, hsa-miR-20a-5p
